Organism: Mus musculus
Source: Gene Ontology annotations
Aspect: biological process
Evidence codes: IEA electronic annotation

Genes annotated directly (1):
- Lss (lanosterol synthase): involved in, IEA

GO term: triterpenoid biosynthetic process
The chemical reactions and pathways resulting in the formation of triterpenoid compounds, terpenoids with six isoprene units.
Identifier: GO:0016104
Synonyms: triterpenoid anabolism; triterpenoid biosynthesis; triterpenoid formation; triterpenoid synthesis
Parent terms: is a triterpenoid metabolic process; is a terpenoid biosynthetic process
